Organism: Homo sapiens
Source: Alliance of Genome Resources disease annotations
Evidence codes: IAGP association of genotype and phenotype

Associated genes (1):
- NDUFB9 (NADH:ubiquinone oxidoreductase subunit B9): implicated, IAGP

Disease: nuclear type mitochondrial complex I deficiency 24
A nuclear type mitochondrial complex I deficiency that has material basis in homozygous or compound heterozygous mutation in the NDUFB9 gene on chromosome 8q24.13.
Identifier: DOID:0112079
Synonyms: MC1DN24; NDUFB9-RELATED CONDITION
Parent terms: is a autosomal recessive disease; is a nuclear type mitochondrial complex I deficiency
